# mitotic metaphase/anaphase transition delay

Organism: Schizosaccharomyces pombe
Source: PomBase single-locus phenotype annotations

A cell cycle phenotype in which the onset of anaphase of the mitotic cell cycle begins later than normal.

Genes whose perturbation gives this phenotype (31):
- alm1 (nucleoporin Alm1): alm1delta (deletion, microscopy) PMID:28974540
- alp11 (tubulin-specific chaperone cofactor B): alp11-924 (partial_amino_acid_deletion, Not assayed or wild type, microscopy) PMID:10473641
- alp14 (microtubule polymerase alp14): alp14delta (deletion, Plasmid maintenance assay) PMID:11432827
- alp7 (kinetochore-associated protein Alp7): alp7-LA6 (amino_acid_mutation, Not assayed or wild type, microscopy) PMID:25472718; alp7-5A-b (amino_acid_mutation, Not assayed or wild type, microscopy) PMID:24937146; alp7delta (deletion, microscopy) PMID:24937146
- arp3 (ARP2/3 actin-organizing complex actin-related protein subunit Arp3): arp3-c1 (amino_acid_mutation, Not assayed or wild type, microscopy) PMID:8978671
- ase1 (antiparallel microtubule cross-linking factor Ase1): ase1delta (deletion, microscopy) PMID:24239120; ase1delta (deletion, microscopy) PMID:18562692
- asp1 (inositol hexakisphosphate kinase/inositol pyrophosphate synthase): asp1-D333A (amino_acid_mutation, Not assayed or wild type, microscopy) PMID:27697865
- cam1 (calmodulin): cam1-E14 (amino_acid_mutation, Not assayed or wild type, microscopy) PMID:9264467
- cnp3 (centromere protein): cnp3-T28E (amino_acid_mutation, Not assayed or wild type, microscopy) PMID:29180432
- dad2 (DASH complex subunit Dad2): dad2delta (deletion, microscopy) PMID:17352737
- dam1 (DASH complex subunit Dam1): dam1delta (deletion, microscopy) PMID:16079915; dam1delta (deletion, microscopy) PMID:24239120
- dcn1 (neddylation protein Dcn1): dcn1delta (deletion, microscopy) PMID:28455357
- dis2 (type 1 serine/threonine-protein phosphatase catalytic subunit Dis2): dis2delta (deletion, microscopy) PMID:25472718; dis2delta (deletion, microscopy) PMID:21965289
- edc1 (protein Edc1): edc1delta (deletion, microscopy) PMID:27168121
- fkh2 (DNA-binding forkhead transcription factor Fkh2): fkh2delta (deletion, microscopy) PMID:15509866
- klp5 (kinesin-8 family plus-end directed microtubule motor Klp5): klp5-Q582P (amino_acid_mutation, Not assayed or wild type, microscopy) PMID:31427431; klp5delta (deletion, microscopy) PMID:24239120; klp5delta (deletion, microscopy) PMID:16824200
- klp6 (kinesin-8 family plus-end directed microtubule motor Klp6): klp6delta (deletion, microscopy) PMID:31427431; klp6delta (deletion, microscopy) PMID:24239120; klp6delta (deletion, microscopy) PMID:16824200; 1 more
- klp9 (kinesin-6 family microtubule motor protein Klp9): klp9-delta38C (partial_amino_acid_deletion, Not assayed or wild type, microscopy) PMID:28178520; klp9delta (deletion, microscopy) PMID:28178520; klp9delta (deletion, microscopy) PMID:31089172
- mal2 (kinetochore protein mal2): mal2-1 (amino_acid_mutation, Not assayed or wild type, Flow cytometry data) PMID:12242294
- mal3 (microtubule-binding protein Mal3): mal3delta (deletion, microscopy) PMID:18562692
- mto1 (gamma tubulin complex linker Mto1): mto1delta (deletion, Other) PMID:17881496; mto1delta (deletion, microscopy) PMID:18562692
- ndc80 (protein Ndc80): ndc80-21 (amino_acid_mutation, Not assayed or wild type, microscopy) PMID:21256022
- nsk1 (Clp1-interacting, microtubule plus-end binding Nsk1): nsk1delta (deletion, microscopy) PMID:21965289
- par1 (serine/threonine protein phosphatase PP2A regulatory subunit B-56 Par1): par1-S378A (amino_acid_mutation, Not assayed or wild type, microscopy) PMID:25487150
- pdk1 (serine/threonine protein kinase Ppk21/Pdk1): pdk1delta (deletion, microscopy) PMID:15857958
- pim1 (RCC1 family Ran GEF): pim1-F201S (amino_acid_mutation, Not assayed or wild type, microscopy) PMID:17476213
- pkl1 (kinesin-14 family minus-end directed microtubule motor Pkl1): pkl1delta (deletion, microscopy) PMID:26031557
- rpn11 (proteasome regulatory particle lid subunit RPN11): pad1-1 (amino_acid_mutation, Not assayed or wild type, microscopy) PMID:9727008
- spc7 (outer kinetochore KNL network protein, KNL-1 family member, blinkin, Spc7): spc7-9MA (amino_acid_mutation, Not assayed or wild type, microscopy) PMID:22521786; spc7-9TA (amino_acid_mutation, Not assayed or wild type, microscopy) PMID:22521786; spc7-9MA,9TA (amino_acid_mutation, Not assayed or wild type, microscopy) PMID:22521786
- ubc11 (ubiquitin-conjugating enzyme E2-C Ubc11): ubc11-P93L (amino_acid_mutation, Not assayed or wild type, microscopy) PMID:23442800
- wee1 (protein kinase Wee1): wee1delta (deletion, microscopy) PMID:38166399

Identifier: FYPO:0000324
Synonyms: delayed cell cycle passage through mitotic metaphase-anaphase transition; delayed mitotic metaphase/anaphase transition; delayed onset of mitotic anaphase; delayed onset of mitotic anaphase; metaphase/anaphase transition delay during mitotic cell cycle; mitotic anaphase delay
Parent terms: is a abnormal mitotic metaphase/anaphase transition
